Factor: MITF (melanocyte inducing transcription factor)
Species: Homo sapiens
Database: ChIP-Atlas target genes
Method: ChIP-seq peaks within 1 kb of the transcription start site, averaged over public experiments; at most 1,000 genes are listed

Genes ranked by mean peak score (1000):
WASHC2A, BAX, DVL2, KLHL12, ILF3, RIMOC1, UBE2Q1, WASHC2C, PLD3, C19orf47, HEXA, LAMP1, MCOLN1, TMEM116, ERP29, RAD9A, ATP6V1H, GET4, SIRT1, SLC33A1, AFF4, TSC1, GFI1B, HACL2, SLC36A1,
VPS33A, UBAP2L, LTAP1, PET117, KAT14, ZNF84, ZNF292, ATP6V1G1, TBC1D30, ALG1, CLN3, GNS, STX4, DENND6A, BLOC1S1, ARFGEF2, OSGEP, APEX1, TRAPPC2L, GALNS, EMC2, USP32, TADA1, MRPL27, EME1,
ZNF512, XKR9, LACTB2, FNDC3A, COMMD4, SLC25A32, DCAF13, AGTRAP, MTHFR, CLCN6, FDX2, RNASEK, LRRC37A3, UBE2B, CDKL3, BROX, AIDA, PICALM, SREK1, DNAJC16, RAB3GAP2, SAE1, MARCHF8, SPNS1, UBE4B,
GNB2, RAB5A, EFHB, PHF3, NUDCD3, VPS26A, DCTN4, QTRT1, SUPV3L1, PLBD2, PMVK, NTMT1, DEPDC1, HAPSTR1, HPS5, GTF2H1, NUP188, DOLK, RBM15, CYP20A1, FAM13A, RNF220, TOM1, WASHC5, NSMCE2,
HSPBAP1, AP5Z1, SPOCD1, SNRPA, ACTMAP, KAT5, RSPRY1, PSME3IP1, U2SURP, MICOS13, HSD11B1L, MORC2, SLC35F6, SBNO1, RC3H2, TNPO2, CCNT1, WDR62, THAP8, LATS2, CUL5, MRPS2, PIERCE1, CHMP4A, TEN1,
ACOX1, TMEM258, FEN1, SLC35B2, MED28, SLC25A6, SUB1, TNFRSF14, CDK20, TRMO, IGF2R, ATP6V0B, SGO1, THRAP3, TSC2, NTHL1, EPC1, ASPSCR1, TOM1L2, DRC3, CDK4, KDM4C, PTBP1, RITA1, DDX54,
LAMTOR1, SLC35A5, ATG3, WDR81, ATP6V0D1, DHDDS, USP9X, UQCRC2, ZNF367, USP28, RRAGB, KIAA0513, WWP2, DUSP1, RPUSD4, SIRAL1, COLEC11, ZC3H11A, CUTA, GJC3, MICU1, RETREG2, CNPPD1, UBAP2, VPS26C,
ORAI1, DHPS, OSBPL8, TRUB2, COQ4, RRAGC, SPPL3, TDG, ZNF507, LIN52, ALDH6A1, PIP4P1, FMR1, LNPK, NAA50, ATP6V1A, PRMT3, COPS7A, TEX10, STK4, LRRC37B, VPS11, CAPN10, GZF1, EIF4G1,
NAPA, EIF4B, CSTB, ANKHD1-EIF4EBP3, ANKHD1, RAB21, COA7, DIP2B, GABARAP, NAGPA, ZFYVE26, D2HGDH, TSR3, GNPTG, FKBP5, TNFAIP3, SPART, PIP4K2C, AMZ2, RGL1, RNF115, POLR3C, ACBD6, FAM117A, MFSD1,
RXRA, TSLIG1, RBBP4, CCAR1, ZNF789, HNRNPH2, TIMM13, COMMD9, ARPC5, PPT1, COMMD8, CDK7, MAPK3, TMEM71, HNRNPD, ZNF322, BPTF, HNRNPA3, RHNO1, FOXM1, ACAD9, RIC1, GUF1, RAB7A, TAF6L,
PHF20L1, TOPORS, TZMP1, ZBTB40, SOCS2, ATF4, ZMYND12, PPCS, CCDC30, ANKRD12, CAPN3, MRPS18C, HELQ, GTF2A1, LONP1, CATSPERD, CHIC1, NEU1, SERF2, CACUL1, SLC49A4, C7orf25, SLC25A51, PWP1, SOCS5,
PATL1, PIP5K1A, ATP6V1C1, HAGH, FAHD1, SCPEP1, PDP1, SH3PXD2A, UBN1, GLYR1, GRN, NAGLU, INKA2, NEURL2, CTSA, COMTD1, UBE2V1, VAC14, RELB, PES1, PTPDC1, CD164, STMN1, CEP162, RNF146,
GMNN, GAA, XYLB, SMNDC1, HOXC13, CHAF1A, SYNRG, SRBD1, SLC61A1, YTHDF1, SSR3, ZC3H18, HSD17B14, CC2D1B, SLC25A13, AHCYL2, ATP6V0E1, CLCN7, OGDHL, ZNF324, EFTUD2, DNAAF19, NRBF2, H3C4, TOP3A,
SMCR8, MTCH1, HDAC4, STX6, PPM1H, FAF1, MCRIP1, NOL8, CENPP, BOD1, RCBTB1, MITD1, UTP11, NAA40, RMND1, DCPH1, MRPS15, FNIP1, SGMS1, TMC6, MINAR1, PIAS4, SUPT16H, HMOX1, DYRK1A,
SPG21, ARHGAP12, PDGFB, MAFG, PCM1, TCN2, CORO7-PAM16, CORO7, SNX13, TBC1D13, RPL27, SCAPER, WDR75, AKAP10, CRB3, CALR, OGDH, SNRPC, CDIP1, FUT1, TIMMDC1, RAD23A, GPNMB, ATP2B1, TNRC6B,
AMDHD2, GBA1, CLTA, MYO18A, UBE3D, PRRC2C, HBP1, SLC38A7, RPS28, NDUFA7, GIPC1, CREBRF, HNRNPF, M6PR, KLRG1, GIGYF1, WDR6, RAB3A, TRIM25, SLC25A36, GLMP, SLMAP, RAB29, MAPK1, SPAG9,
ATP13A3, HPS3, AATF, CCDC43, RBBP6, PDE12, NRL, OTUD3, SRRM1, EIF3B, UVRAG, SDHC, CBFA2T2, TOMM20, NPY1R, IRF9, TRAPPC8, ATRN, NCOA6, HPS1, ASAH1, SLC12A6, UBA52, NRAS, FRMD4A,
MIGA2, TIGD6, HMGXB3, SNX16, TPP1, XPNPEP3, ST13, BLOC1S6, FLCN, CAMK1, HMGCL, SLC3A2, KCNAB2, TRIP6, CLTC, SCAMP3, STK17B, GARS1, SEPHS2, ASXL2, GPSM2, ADAR, SLC11A2, ZMYM6, LAMTOR4,
HDAC5, ORC4, MBD5, UROD, TAF8, TOGARAM1, KLHL28, ABRACL, KDM6A, URGCP, UBE2D4, CCDC38, AMDHD1, SLC25A38, TRAPPC6A, BLOC1S3, OSBPL1A, HECTD3, CTSF, SCAMP4, ADAT3, STAT6, EIF5A2, DFFA, PIKFYVE,
VAT1, SCO2, UQCC6, CLEC3B, HINFP, DOHH, WDR17, SLC6A15, NAMPT, GET3, C10orf53, ZZZ3, VPS41, RLF, HEATR1, GNA13, MTMR14, ZNF318, CENPN, SNIP1, G6PC3, LZTS2, ITPK1, CCNYL1, GIT2,
SLC31A2, DCK, CPEB1, GTF2B, MCUR1, SRRD, HPS4, SPG11, WDR19, NDUFAF5, ESF1, PARVB, SLC37A3, WBP2, MPV17, PABPN1, CEP63, ANAPC13, DDX20, ARMCX6, HOXB7, CHN2, RHEBL1, PTPN23, ETV1,
LARP1, PRORP, PPP2R3C, COX7A2, FOXRED2, CD2BP2, SUMF1, MTCH2, MTM1, PWWP2B, MFF, KANSL1L, HS1BP3, MBD6, UNK, SLC67A1, LRRC58, CKS2, LEFTY2, ARL4A, GPR143, BHLHE40, HIBADH, RPP25, LGALS8,
CPVL, THNSL1, DAZAP2, RBX1, VPS13C, OSGEPL1, CIMAP3, THAP6, RNMT, MIMS1, ATP6V1E1, TBCEL-TECTA, TBCEL, SKIC3, ARSK, TXNDC11, VPS8, ZNF500, SKAP2, PHF20, SETDB2, PRKCSH, ODAD3, KAT6A, MAD1L1,
PCOTH, MIPEP, AKR1A1, HSBP1L1, DIPK1C, PKN2, COX7B2, MYL5, ATP5ME, NDE1, PRPF3, AKT1S1, NPC2, ISCA2, CAMLG, NFX1, PPP1R12B, SPRED3, NARF, TBC1D17, BBS5, BEX3, FAM13B, SLC25A26, MARF1,
DLX2, CLCN5, CAMK2D, EEIG1, TTLL11, FNIP2, EIF4A3, ARL8B, WLS, EIF3A, EP300, PDPR, TRIM55, PTPRE, VPS35L, CPEB4, PAK1IP1, C6orf52, DNPH1, GTPBP6, NAGK, UGT1A1, LSM5, AVL9, DCT,
ZNF630, CAPN7, SLF2, GPR146, PKD1L2, BRDT, GFM1, WASHC4, USP31, MLX, UBE2D3, KCTD5, PHB1, BECN1, LAMTOR5, TMEM192, CCNL1, AKAP11, CIZ1, ATIC, C15orf61, CISD2, RAD51B, PTCH1, TBC1D5,
RBM15B, WDPCP, MDH1, TRIM63, JCAD, EPHA5, HOXC5, RPL13A, ALX1, LIN54, SLC16A1, MFSD8, ABHD18, IP6K1, BNIP3L, CAB39L, NPTN, ANK2, SHLD2, GLUD1, DYM, EFCAB6, DROSHA, C5orf22, PDCD6IP,
HIF1A, NPM1, FITM2, COMMD5, SLC35A4, APBB3, LTBR, GOLGA4, DGLUCY, TBK1, PRR20G, GATAD1, ACAP2, DENND4B, LOC101928764, ZCRB1, PPHLN1, CCNG2, PMEL, TMCC2, DUSP3, CNNM2, MED26, KANK1, CHM,
ABCF1, MLST8, ALK, SLC25A16, RRAGD, C12orf43, ARL2, NOC3L, GRPEL2, UBTD1, MMS19, FUBP3, IFT38, RIT1, ITFG2, ST7, RMC1, QPRT, MTUS1, MRPL36, HEXB, TNK2, JUNB, THAP5, DNAJB9,
SLC26A2, VPS16, PCED1A, SLC71A1, ZFP91, BMP4, SNRPF, UQCC5, ADK, UTP18, SNX3, MTDH, PLAT, SLC68A1, PC, MBTD1, CMTR2, FBXL2, BAIAP2, NHSL3, ANGEL1, HSPA4, PKN1, CNPY2, FAM3A,
DDIT3, MRPS18B, ARAP1, STARD13, ACP5, UST, SPRING1, RNFT2, TMED10, TMPPE, GLB1, VGLL4, RHBDD3, EWSR1, SCD, CABLES1, SORBS3, ACOT7, BIRC7, FMO4, ZCCHC3, SSH1, C19orf25, RPP30, SS18L2,
ATP6V1B2, TAMALIN, TMEM117, ZNF106, ADCK1, PALB2, DCTN5, DNAJC13, GPATCH3, CLN6, USP36, FAM180B, UBXN1, SLC23A2, VGF, ECHDC1, GMFB, DCAF11, THUMPD2, TNRC6A, APOLD1, TIMM8A, RASSF2, PRPF39, NUP93,
USHBP1, MCM7, FABP1, AP4M1, HCFC2, GLT8D2, MAP1S, AKAP12, HSD17B7, SNX2, NR1D1, CCDC97, PLEKHG2, TRAPPC3, BBS9, COX5A, CBX6, CAST, TKTL2, DDX39A, TRIM2, PELATON, JAK1, ATXN2L, SNRPE,
PGRMC2, KPNA3, TMEM169, PECR, RPL19, CIMIP2C, SELENOH, YWHAQ, STT3B, BEST1, CYP2U1, KHDRBS1, KREMEN2, C8orf74, EPG5, HOOK2, NUTM1, NOP10, LDAH, DUSP7, UAP1L1, DR1, ANKRD10, H2AZ1, SPRYD4,
ELP3, RHEB, ZC3H4, VPS18, LYG2, MED13L, PACC1, TRIM37, CAMKK1, ATP7A, THAP7, NLGN1, MRPL40, HIRA, TRMT2A, RANBP1, SDR39U1, FNBP4, CAD, SC5D, SEC22C, COX7A2L, CHCHD3, NNT, FAM167B,
EIF1B, PRKAG2, SF3B1, TTC7A, MCFD2, BRWD1, EIF3K, CD63, HES1, SHBG, CNOT4, ZNF207, COA6, DYNLT4, RAD50, CROCC, YBX1, STARD9, SAT2, DUS3L, AVPI1, CCDC126, LPIN2, CTDP1, EPM2A,
EEF2, TMEM126B, DLG2, PANK3, BTBD19, WDFY1, INPP4B, NEMP1, PSMC4, MRPL48, HOXA5, LCORL, DARS2, CENPL, SRSF2, MFSD11, CCDC32, NME1-NME2, NME1, DENND2D, APP, BUB3, TCEAL8, ATP6AP1, THOC6,
THEM4, HCFC1R1, BCAS3, GK, NUDT9, MAPK6, AHCY, SMPD1, FTL, MED13, FDXR, RNF186, SDE2, NBN, DDT, RUBCNL, EFEMP2, UQCC2, TRPM1, RIPK4, FHIT, SMIM29, KBTBD2, ERBIN, CCNT2,
ZDHHC17, ZBTB35, TEF, IFRD1, YARS1, S100PBP, ATP5MF-PTCD1, ATP5MF, SEC14L1, GABARAPL1, PURB, MRM3, GLOD4, ASB2, COQ7, ZBTB37, CYTH3, E2F6, MAP4K1, NDUFA11, BSG, PSAP, ARHGEF7, TBL1X, IL4I1,
TUBA1C, ZBTB25, ZBTB1, ATP5MC1, WDR90, REXO4, SMPDL3A, UCN2, SNX8, NR4A1, RSL1D1, TCEAL1, SLC26A11, SGSH, DDX5, EEF2K, EIF1, VPS35, RTN4, GYG1, UTP20, SCAF11, VMAC, DDTL, CDC25B
